lipid sensor activity
Canis lupus familiaris, Gene Ontology annotations

Binding to and responding, e.g. by conformational change, to changes in the cellular level of a lipid.

Identifier: GO:0106254
Synonyms: lipid sensing activity
Parent terms: is a molecular sensor activity
Child terms with annotated genes: sterol sensor activity (4)
Aspect: molecular function
Evidence codes: IEA electronic annotation

Genes annotated directly (1):
- GLTP (glycolipid transfer protein): enables, IEA

Further genes annotated to more specific terms (4):
DCTN1, OSBPL1A, RILP, SLC38A9
